# ARHGEF26

Organism: Homo sapiens
Source: miEAA, NPInter mature

microRNAs (7):
- hsa-miR-3666
- hsa-miR-301b-3p
- hsa-miR-130a-3p
- hsa-miR-130b-3p
- hsa-miR-454-3p
- hsa-miR-4295
- hsa-miR-301a-3p
